Organism: Homo sapiens
Source: GenCC gene-disease validity submissions

Genes (1):
- ROBO1 (roundabout guidance receptor 1): definitive (autosomal recessive, Ambry Genetics); strong (autosomal recessive, Labcorp Genetics (formerly Invitae)) PMID:26489027 PMID:29194579; strong (autosomal recessive, PanelApp Australia); moderate (autosomal recessive, G2P) PMID:28286008 PMID:29194579

Disease: neurooculorenal syndrome
Identifier: MONDO:0957210
